Recoverin (RCVRN)
Therapeutic Target Database, literature-reported target

Gene: RCVRN
Synonyms: RCVRN; Cancer associated retinopathy protein; CAR protein
Class: Recoverin family
Function: Seems to be implicated in the pathway from retinal rod guanylatecyclase to rhodopsin. May be involved in the inhibition of the phosphorylation of rhodopsin in a calcium-dependent manner. The calcium-bound recoverin prolongs the photoresponse.

Drugs by highest clinical status
Investigative: MYRISTIC ACID (inhibitor)
